Organism: Homo sapiens
Source: DGIdb

Targets (8):
- BAZ2B (bromodomain adjacent to zinc finger domain 2B): DTC
- CASR (calcium sensing receptor): modulator; GuideToPharmacology
- KYAT1 (kynurenine aminotransferase 1): DTC
- GPR139 (G protein-coupled receptor 139): agonist; GuideToPharmacology
- SLC36A1 (solute carrier family 36 member 1): inhibitor; GuideToPharmacology
- EHMT2 (euchromatic histone lysine methyltransferase 2): DTC
- SLC22A2 (solute carrier family 22 member 2): PharmGKB
- IDO1 (indoleamine 2,3-dioxygenase 1): TTD

Compound: TRYPTOPHAN
